# Cole-Carpenter Syndrome 2

Organism: Rattus norvegicus
Source: Rat Genome Database disease ontology annotations
Evidence codes: ISO sequence orthology

Genes annotated directly (1):
- Sec24d (SEC24 homolog D, COPII component): ISO from OMIM; ISO from ClinVar PMID:25683121

Identifier: DOID:9004736
Synonyms: CLCRP2; SEC24D-RELATED CONDITION; SEC24D-RELATED DISORDERS
Parent terms: is a Cole-Carpenter syndrome
